RDH13 (Homo sapiens): relations recorded in curated interaction databases

RDH13 interacts with ADAM11 (BioGRID) [PMID 33961781]; ALPI (IntAct/BioGRID) [PMID 28514442, 33961781]; AMIGO1 (BioGRID) [PMID 33961781]; ATAD3C (BioGRID) [PMID 33961781]; ATP6V0D1 (IntAct/BioGRID) [PMID 28514442]; ATXN3 (BioGRID) [PMID 29111377]; BCAR1 (BioGRID) [PMID 33001583]; BRD9 (BioGRID) [PMID 30554943]; CALM1 (BioGRID) [PMID 33961781]; CALM2 (BioGRID) [PMID 33961781]; CALM3 (BioGRID) [PMID 33961781]; CCM2 (BioGRID) [PMID 33961781]; CFTR (IntAct) [PMID 35156780]; CMC1 (IntAct) [PMID 23260140]; COA3 (IntAct) [PMID 23260140]; COPZ2 (BioGRID) [PMID 33961781]; COQ9 (BioGRID) [PMID 27499296]; COX14 (IntAct) [PMID 23260140]; CUEDC1 (BioGRID) [PMID 33961781]; CYP3A5 (IntAct/BioGRID) [PMID 21988832]; DDOST (BioGRID) [PMID 26344197]; DEFA5 (IntAct/BioGRID) [PMID 28514442, 33961781]; DSG4 (BioGRID) [PMID 33961781]; EFTUD2 (BioGRID) [PMID 28515276]; EMILIN1 (IntAct/BioGRID) [PMID 28514442, 33961781].
RDH13 interacts with ESR1 (IntAct/BioGRID) [PMID 31527615]; ESR2 (BioGRID) [PMID 29509190]; ETFA (BioGRID) [PMID 26344197]; FFAR1 (BioGRID) [PMID 33961781]; GAA (BioGRID) [PMID 33961781]; GADD45G (IntAct/BioGRID) [PMID 21900206]; GBA2 (BioGRID) [PMID 33961781]; GCGR (BioGRID) [PMID 33961781]; GNAI3 (BioGRID) [PMID 26186194]; IDH3A (BioGRID) [PMID 26186194]; INS (BioGRID) [PMID 32457219]; JTB (BioGRID) [PMID 33961781]; KDSR (BioGRID) [PMID 26344197]; L3HYPDH (BioGRID) [PMID 26186194, 33961781]; LRRC15 (BioGRID) [PMID 33961781]; LSM5 (IntAct/BioGRID) [PMID 28514442, 33961781]; LYG2 (BioGRID) [PMID 33961781]; MCM5 (BioGRID) [PMID 33961781]; MFAP4 (BioGRID) [PMID 33961781]; MICOS10 (BioGRID) [PMID 22114354]; MRPL40 (IntAct) [PMID 23260140]; MRPL46 (IntAct) [PMID 23260140]; MRPL48 (IntAct) [PMID 23260140]; MT-CO1 (IntAct) [PMID 23260140]; NAPSA (BioGRID) [PMID 26186194].
RDH13 interacts with NDUFA4 (BioGRID) [PMID 27499296]; NMRAL1 (BioGRID) [PMID 31796584]; NRAS (IntAct) [PMID 34591642]; NRP1 (BioGRID) [PMID 34709727]; NT5E (IntAct/BioGRID) [PMID 26186194, 28514442]; OLFM4 (IntAct/BioGRID) [PMID 26186194, 28514442]; OPTN (BioGRID) [PMID 33545068]; PCDHA8 (BioGRID) [PMID 33961781]; PCDHB1 (BioGRID) [PMID 33961781]; PCDHB5 (IntAct/BioGRID) [PMID 28514442, 33961781]; PCDHGA5 (IntAct/BioGRID) [PMID 28514442, 33961781]; PDE2A (BioGRID) [PMID 33087821]; PLEKHA4 (BioGRID) [PMID 31091453]; PON1 (IntAct/BioGRID) [PMID 28514442, 33961781]; PROSER2 (IntAct/BioGRID) [PMID 28514442, 33961781]; PSKH1 (IntAct/BioGRID) [PMID 21988832]; RAB1A (BioGRID) [PMID 26344197]; RAB1B (BioGRID) [PMID 26344197]; RAMP2 (BioGRID) [PMID 33961781]; RPN1 (BioGRID) [PMID 26344197]; RPN2 (BioGRID) [PMID 26344197]; SAMHD1 (IntAct/BioGRID) [PMID 30833792]; SCGB2A1 (BioGRID) [PMID 33961781]; SELENBP1 (BioGRID) [PMID 33961781]; SLC15A1 (IntAct/BioGRID) [PMID 28514442].
RDH13 interacts with SLC25A12 (BioGRID) [PMID 32877691]; SLC25A5 (IntAct) [PMID 23260140]; SLC25A6 (IntAct) [PMID 23260140]; SLC27A4 (BioGRID) [PMID 33961781]; SLC39A12 (IntAct/BioGRID) [PMID 28514442, 33961781]; SMIM20 (IntAct) [PMID 23260140]; SURF1 (IntAct) [PMID 23260140]; TIMM21 (IntAct) [PMID 23260140]; TMEM208 (BioGRID) [PMID 33961781]; TMEM223 (IntAct) [PMID 23260140]; TP53 (BioGRID) [PMID 23443559]; TRIOBP (BioGRID) [PMID 33961781]; ZFYVE1 (BioGRID) [PMID 33499712]; ZNF44 (IntAct/BioGRID) [PMID 28514442, 33961781]; ZSCAN18 (BioGRID) [PMID 33961781].